Relations of Homo sapiens KLF12 in MSigDB transcription factor motif sets, through Pathway Commons

KLF12 controls expression of ACVR1; ADAMTS4; ADNP; AKIRIN1; AMER1; AMFR; ANKRD39; ARHGAP44; ARHGAP6; ARID1A; ATL2; ATN1; ATP2B2; ATP5PD; BARHL2; BCL2L11; BCL9L; BEND6; BHLHE22; BMP1; BRD4; BSCL2; BTBD9; C1orf43; CA7.
KLF12 controls expression of CACNB3; CALD1; CALM3; CBLL1; CCDC177; CCN1; CD3D; CD3G; CHRM1; CLPTM1; COBL; COL16A1; CPLX2; CPNE1; CSRP3; CYB561D1; CYP8B1; DAAM1; DDIT4L; DNAI1; DNHD1; DNMT3A; DYRK1B; EBF2; ECH1.
KLF12 controls expression of EED; EFNA5; EFNB1; EIF5A; EPHA1; EYA4; FAM180A; FAM219A; FANCI; FHIT; FRMPD1; FXYD6; GATA1; GMPPB; GNB2; GNG3; GRIN3A; HMCN1; HOXC6; IGFALS; IKZF4; IL3; IRAG1; IRAK1; IRX4.
KLF12 controls expression of ITSN2; JMJD1C; JPH1; JPH2; KLK13; KMT2A; KRT17; KRT35; KRT72; KTN1; LCAT; LTBP3; MAPT; MARCKSL1; MEMO1; MIR9-1HG; MORF4L2; MPO; MRI1; MSN; MYO1C; MYOZ1; NEFL; NFKBIE; NHLH2.
KLF12 controls expression of NKAIN1; NKX3-1; NLGN3; NOSTRIN; NRG1; NT5DC2; NUDT10; NUDT11; NXPH1; PAK6; PANK1; PARD6A; PBX1; PCBP4; PCSK6; PDE10A; PDYN; PDZRN4; PHC2; PHF12; PHYHIPL; PIK3R3; POLR2A; PPOX; PRPH.
KLF12 controls expression of PTGDS; PTH2; PTMA; PUM1; RAP2C; RHOG; RHOJ; RORA; RPL22; RRP36; RTF1; RUNX1T1; SAXO4; SCAMP3; SCAMP5; SERPINB2; SERPINF1; SH3D21; SHANK2; SLC6A5; SMARCA5; SMURF2; TACSTD2; TBC1D10A; TEX2.
KLF12 controls expression of TFIP11; TICAM1; TMEM185A; TMEM191A; TMEM35A; TNKS1BP1; TNPO1; TNPO2; TRPM3; TRPV5; TSC22D1; TSHZ2; TUBB2B; TXLNG; U2AF1L4; UBE2E2; UBE2H; VIM; WDTC1; WNT4; WT1-AS; YBX2; YWHAG; ZBTB4; ZDHHC15.
KLF12 controls expression of ZHX2; ZIC5.
KLF12 has its expression controlled by CDC5L; CEBPA; DDIT3; ELF1; ELK1; ESRRA; ETS1; ETS2; FOXA1; FOXA2; FOXD1; FOXD3; FOXF2; FOXI1; FOXJ1; FOXJ2; FOXO1; FOXO3; FOXO4; FOXQ1; GATA1; GATA6; GCM1; GFI1; HOXA9.
KLF12 has its expression controlled by JUN; LEF1; MAZ; MEF2A; MEIS1; MYB; MYOD1; NF1; PAX4; POU2F1; POU3F2; REPIN1; RREB1; SREBF1; TEF; TFAP2A; TFAP2C; TLX2; ZEB1; ZIC1; ZNF384.